Organism: Homo sapiens
Source: Enrichr library DisGeNET
Set type: genes associated with a disease
Resource: https://www.disgenet.org

Genes (22):
- SLFN14 (schlafen family member 14)
- SERPINE1 (serpin family E member 1)
- USP8 (ubiquitin specific peptidase 8)
- F5 (coagulation factor V)
- PRKACG (protein kinase cAMP-activated catalytic subunit gamma)
- F11 (coagulation factor XI)
- FLT4 (fms related receptor tyrosine kinase 4)
- NBEAL2 (neurobeachin like 2)
- F2 (coagulation factor II, thrombin)
- GP9 (glycoprotein IX platelet)
- ITGB3 (integrin subunit beta 3)
- GP6 (glycoprotein VI platelet)
- F7 (coagulation factor VII)
- PLAU (plasminogen activator, urokinase)
- GP1BB (glycoprotein Ib platelet subunit beta)
- MCFD2 (multiple coagulation factor deficiency 2, ER cargo receptor complex subunit)
- GP1BA (glycoprotein Ib platelet subunit alpha)
- VWF (von Willebrand factor)
- F10 (coagulation factor X)
- MYH9 (myosin heavy chain 9)
- CDH23 (cadherin related 23)
- ITGA2B (integrin subunit alpha 2b)

Gene list: Menorrhagia
